Organism: Homo sapiens
Source: Harmonizome dataset GeneRIF Biological Term Annotations
Set type: biological term
Association: gene-biological term associations from literature-supported statements describing functions of genes
Measurement: association by literature curation

Genes (7):
- AZF1
- NPPC (natriuretic peptide C)
- INHBA (inhibin subunit beta A)
- AR (androgen receptor)
- IKBKG (inhibitor of nuclear factor kappa B kinase regulatory subunit gamma)
- XIST (X inactive specific transcript)
- INSL3 (insulin like 3)

Gene set: klinefelter
